# Lidocaine (Local Anaesthetic) Metabolism Pathway

Organism: Homo sapiens
Source: SMPDB, Enrichment Map gene sets

Genes (4):
- CYP1A2 (cytochrome P450 family 1 subfamily A member 2)
- CYP3A4 (cytochrome P450 family 3 subfamily A member 4)
- SCN10A (sodium voltage-gated channel alpha subunit 10)
- SCN1B (sodium voltage-gated channel beta subunit 1)

Identifier: SMP0000620
